# Progressive multifocal leukoencephalopathy

Organism: Homo sapiens
Source: Enrichr library Rare Diseases AutoRIF ARCHS4 Predictions
Set type: genes associated with a disease
Resource: https://amp.pharm.mssm.edu/geneshot/

Genes (200):
IL10RA, LILRB1, RIN3, XAB2, LILRB4, PARP10, UPF1, ARHGAP30, FERMT3, TLN1, ADORA2A, EMILIN2, DNM2, CYTH1, RHOG, WAS, GRINA, TNFRSF1B, IRF7, FBRS, GRK2, PARP12, ZNF865, CSK, SPI1,
MLLT6, SMAP2, TNFAIP2, TGFB1, TRAF1, UNC93B1, TYK2, PIK3R5, HLA-B, NLRC5, TNIP1, DOCK2, ARHGEF11, AP5B1, TOM1, CHST11, SBF1, CYBA, TMEM127, ZMIZ2, MAPKAPK2, SLC15A3, PLEKHO1, NUCB1, LGALS9,
CORO1A, GBP2, SBNO2, LILRB2, USF2, IFI30, SART1, HELZ2, TYMP, EHD1, UBALD2, MSC, DGKZ, MAN2B1, PPP1R18, CD53, STAT5A, PTPN1, ARID5A, PTK2B, SOCS1, DHX58, PPM1M, LCP1, GMIP,
DPP7, HLA-A, PRKCD, TCIRG1, RAB5C, ISY1-RAB43, MGAT1, THEMIS2, FMNL3, MYO9B, KLF13, WIPF1, ARHGAP45, SIRPA, PLEKHM2, PIM3, ELL, BCL3, GNAI2, TNFRSF14, STAT6, PILRA, TFEB, HCK, GRK6,
PPP1R9B, PLEKHO2, NINJ1, STK40, PFKFB3, LAMP1, RUNX3, TMC6, KCNAB2, AMPD3, NCKAP1L, SIGLEC1, TPCN1, PPP1R12C, PPP6R1, TSC22D4, NFKB2, SEPTIN9, GAK, CCR5, ABCD1, CTSZ, ARHGEF2, MINK1, HCLS1,
NFKBIE, ANXA11, RNF19B, PIK3AP1, GPSM3, TRAPPC10, PSAP, OGFR, WDR81, CH507-9B2.1, MYO1G, MOB3C, PTPN6, ZC3H12A, CEBPB, GRAMD1A, REXO1, FCGRT, CLASRP, LSP1, GRN, AP1B1, RPS6KA1, SH3BP1, LAPTM5,
RELB, DENND4B, CRTC2, HLA-E, CLCN7, SLAMF7, TRIM25, MX2, CD40, CD68, ICAM1, DCAF15, CD14, SQOR, IL4R, FMNL1, WDTC1, SUN2, NFKB1, SIPA1, OAS2, AP5Z1, RAB35, EFHD2, ANAPC2,
IRF5, ZNF710, TAP1, FURIN, TICAM1, RAPGEF1, VASP, CHMP4B, C1QC, GPR84, RASSF5, ARHGEF1, FAM53B, PNPLA6, ARHGAP4, CAPZB, EHBP1L1, CMTR1, TBC1D2B, ARAP1, TMEM259, CD4, EML3, ELF4, LYN
